# AMH (anti-Mullerian hormone) (part 2 of 3)

Organism: Homo sapiens
Source: GTRD 20.06
Method: at least one ChIP-seq meta-cluster of the factor in the promoter, -1000 to +100 bp from the transcription start site

Bound genes, continued:
SIAH1, LOC100419366, RBP5, LINC01987, CCDC88B, GARNL3, ACTR10, MPP7, CSHL1, DHFR, MAP4, HMGN2, MRPL51, COL6A3, ENSG00000253707, ENSG00000239831, ATIC, AL138921.2, ZNF444, MYH14, ENSG00000250441, IPCEF1, ENSG00000248375, RNA5SP367, MRPS30-DT,
ZSWIM8, SCRIB, FAU, SLC26A5, AC012409.3, PUM1, AKR1D1, LINC01541, ENSG00000262772, UBAC1, CCAR2, MIR378D2HG, RNU6-613P, C2orf92, ZNF791, EME1, FAM227A, PLIN2, RHPN1, VBP1, AL161421.1, POLA2, AC091231.1, SASH1, SCLY,
ENSG00000249519, ENSG00000105889, FARP2, CHMP1A, INSR, PDXDC2P-NPIPB14P, LOC124902477, ENSG00000225078, MUC15, MAPK8IP3, HMGB3P16, CTBP1, RNU6-8, GJD2-DT, MICU2, CRAT37, ARID4A, ZNRF2, TNRC6C, YTHDC1, ANKRD16, MIR8055, CLINT1, FAXC, NOMO2,
CFAP43, APIP, RFXAP, AC017100.1, ENSG00000236540, ENSG00000260459, P3H2-AS1, RPL26P31, WDR47, COMMD4, RN7SL464P, DEGS2, TLCD3B, S100A2, GMDS, CMAS, DBN1, LUC7L2, LOC124900560, OVOS2P, ENSG00000224463, ENSG00000218143, ASIC1, OXNAD1, ENSG00000228050,
CAMK2G, ENSG00000172912, TOMM34, LOC102723838, ENSG00000282278, PRMT7, RC3H2, DEUP1, RPL32P29, ENSG00000224647, HEXB, Z95114.4, ENSG00000280378, SGMS2, ENSG00000226989, TBX6, LOC100422319, FAM76A, HBP1, RPL23AP90, WDR54, RNA5SP190, AC002368.1, SRPK1, C8orf48,
C7orf25, ENSG00000183514, CDC123, ENSG00000259053, PLEKHG4B, BNIP3L, ENSG00000224851, LOC93463, MIR3165, ENSG00000237352, KLHL3, MAML3, CFLAR-AS1, TTC39C, HAGH, LOC124904640, MIR4754, LZTFL1, HEMK1, NALCN, DDX19A, SRD5A1, DBIL5P2, DOCK5, AP005131.2,
ACAP3, OVOL1-AS1, TAB2, IGHD3-9, COBL, SEMA4A, CDKN1B, XPO5, SFXN5, GBE1, HSPE1-MOB4, AL139099.1, PIAS1, ZNF814, AC060234.3, ENSG00000276784, RUNX2, ENSG00000267452, DOCK7-DT, ABCA5, POU6F1, MIR196A2, PDCD4, FNBP1L, ENSG00000237099,
TM4SF19-AS1, PLEKHJ1, ENSG00000279446, LINC02377, ENSG00000233203, NCOA5, ING3, SLC19A2, AGMAT, GSS, AKAP19, UBE2F, NAGPA, LINC02321, ENSG00000236555, AC023389.1, AL451127.1, PUSL1, COMMD9, LINC00838, TMEM121, ENSG00000255356, HMGA1, ZSCAN25, PRPSAP2,
RN7SKP10, ARHGAP24, H3P19, PDXDC2P, CXCR6, IFT20, LOC105371597, KNOP1, MPV17, CMC1, HILPDA, RPS8P1, AC026191.1, RNU1-72P, FBH1, RNU7-155P, EPHA3, MOK, NUDT12, ENSG00000229046, MED29, RNU6-650P, WDR91, RN7SKP293, GIRGL,
TRERF1, EFCAB6, MBTD1, ENSG00000259700, DDX17, YOD1, HARS1, CLK1, APOLTP, CCDC34, UQCRB-AS1, EBAG9, PRSS23, AC008770.3, ENSG00000232229, MC1R, ZNF385D-AS2, MIR4708, PCNP, ENSG00000266891, UTP6, AC084211.1, ENSG00000226779, ZNF35, CYP21A1P,
OR8A2P, RAPGEF2, RNU4-67P, CATSPERD, GTF2E1, PRKCA, RPL7AP75, FTCD, COA7, NCLN, HNRNPDL, AZGP1, ZCWPW2, PGK1P2, RAB14, C10orf90, JADE2, AC092669.1, MBP, CRIPT, C19orf38, TRPM7, SSBP2, SP140L, ENSG00000230183,
LOC101927269, TCP11L2, CRNKL1, NAE1, AC092916.1, ENSG00000234717, ZSCAN2, OSER1-DT, PHB2, RPSAP19, ENSG00000279155, RAD21-AS1, PAMR1, PNPLA8, LINC02008, HBQ1, ARL17A, AQP3, PITPNC1, PPP5C, C22orf42, ITPRIPL1, MLST8, ENSG00000243094, ENSG00000281126,
ENSG00000120341, MARS2, DPP3, ENAH, RN7SL1, P2RX5, ENSG00000259786, ENSG00000279700, PBX3, RNF103-CHMP3, ENSG00000260184, PSMC2, SLC18B1, CDKL4, ETFA, LARP4, COPA, CCDC192, RARB, NET1, AK7, PCNX4, LVRN, WDR43, AC010132.4,
TRAV1-2, PDPR2P, FREM1, DRC8, ABCB10, ST3GAL1, SNORA36B, POLD2, SMIM15, ZNF14, ENSG00000223519, PAX8, RAD18, TFEB, ENSG00000272994, GABRP, OLFM3, NCK2, LOC101926964, TJP1, THOC5, ANXA10, TRAK2, PEX11B, MISFA,
ENSG00000238268, CRACR2B, ENSG00000234477, COL25A1, CACNA1D, SNRPGP18, SPTLC1, CHD7, HEXA-AS1, SESN3, LOC124902964, ENSG00000217805, NARS2, VPS13A, LSM8, ENSG00000279149, PTCHD1, ENSG00000217539, NR2F2-AS1, ENSG00000257897, MIEF1, AC068205.1, MIR548C, SNORA71A, HNRNPUL1,
PDE1B, ENSG00000277732, CNKSR3, MADCAM1, PSMC6, MRPS22, VKORC1, EBNA1BP2, LOC100131785, RPL26L1, NUDCD3, FANCB, IL1R2, ENSG00000270702, FSD1L, ENSG00000251209, NBPF12, BIN2, KRT6A, STXBP5, HSD17B2, XPNPEP3, LINC01104, LINC00877, LINC00237,
XPR1, ENSG00000283000, LINC00327, DDX52, AC020634.2, ENSG00000256756, ANKRD18B, LRRC37A, PCGF2, EPB41L3, GLYCTK, AP001180.4, SCAF1, SCNN1A, LRRC73, ENSG00000213438, TRIO, RPL3P7, MSL2, SP100, TUT1, FCGR1BP, GBA3, COMMD2, FERRY3,
NEK3, CENPM, HAX1, KDSR-DT, ZXDB, HDAC7, PPEF1, KLRK1-AS1, AL137856.1, SEC62, ENSG00000280299, APEX2, NCKAP5L, HSD17B3, GRIFIN, RRP8, RNU4ATAC5P, ENSG00000275906, MYBPC1, KCNJ2, UVRAG, ENSG00000237514, XPO7, BX284668.6, NPR3,
LINC02288, METTL15, ATP5F1B, NNT, ECHDC2, CEBPZOS, AF129075.2, LECT2, THUMPD3, TMEM117, LASP1, ENSG00000254719, FARSB, COX15, SEC24A, POLR1C, MED30, RSAD1, RGS5, ENSG00000237623, SRGAP1, CCZ1B, JAKMIP1, RHEB, KPNA1,
RERE, AC130371.1, SEPTIN7P2, RPL21P120, KCND2, NFIX, SEMA6A-AS2, AC015522.1, AC003982.1, RN7SL346P, AC084838.1, BNC2, LOC101929494, YAE1, ACVR2B, SPRTN, SLC66A1, SNORD7, RPN2, IFNWP18, SPP1, POU2F1, TSPAN19, PPP5D1P, COL4A5,
AC097532.2, AC244453.2, RRN3, RNU6-913P, CERT1, TRAJ39, AL023581.2, RNU6-822P, ATN1, AC037450.1, BACE1, RHOC, POR, PRDX6, CCDC68, TNS2-AS1, ZNF263, LINC01993, LOC105375358, ZBTB34, RNA5SP369, NUTF2, LGALS8, ERC1, AL355336.1,
ENSG00000254555, NR2C1, TDRD5, NRROS, KIAA1958, ANGEL2, NOC2L, ENSG00000231160, BCAR3, MIR4524A, MAGI2, ENSG00000231103, DARS1-AS1, RNA5SP185, PCSK6, STRN3, ENSG00000260927, SRBD1, AL627171.1, RNU6-998P, PLSCR1, AC072062.1, MIR1278, AC245140.1, MRPL22,
ENSG00000279507, GLCCI1, DCLK2, SIRAL2, HAS2, WIPF1, ENSG00000227953, TBC1D9B, AC108448.1, LOC100130602, TMEM97, ASCL5, ENSG00000282879, ENSG00000247311, FRAT2, SLTM, ADGRV1, TP53TG1, TMEM263, STAU2, ENSG00000257818, OR5BT1P, ACOXL, CEP57, IER3IP1,
RN7SKP92, RNF19A, ENSG00000231675, STEEP1, ENPP3, PPP1R16A, KLK15, LSM5, RTN4IP1, LINC02541, TPR, AC108693.2, NARS1, SEC16A, POLN, GREB1, XKR6, ENSG00000258311, GPR161, Vault-3, NCOR1, PAN2, PRRG3, KIAA1328P1, ATP2A3,
LOC284788, CST9, CYP2A7, SIX4, BIRC5, MMUT, PHKB, CEMP1, RN7SL222P, AL138995.1, BOD1, NPAP1P4, RPS5P2, RNA5SP244, PDS5B, SPATA33, FGFR3P6, MIR4733HG, YEATS2, LHFPL1, ACAA1, ENSG00000271362, PARP8, AC009630.2, C18orf32,
JHY, NFU1, SPACA7, C1orf159, RN7SL697P, PIK3R1, MED13, CHMP4A, AF131215.2, ENSG00000259869, ENSG00000234564, FOXJ1, LIPT2-AS1, TRIM72, DHX30, ENSG00000275630, LOC124901405, ABTB2, AL139288.1, STK16, ENSG00000230067, LOC101927575, KLK5, NDUFB1, PIGT,
MLX, AL118556.1, SMAD6, RNU6-506P, RIT1, AC113346.1, TRIM68, FANCD2, DNAH7, LINC02869, PAX9, RLIMP3, RIOK1, ZNF292, LY6S-AS1, PSMA3-AS1, AKAP6, SYNJ2BP, PPFIA1, AC032019.2, ATP6V1H, AC125807.2, MRPS14, HMGN1P33, GAS5,
AC022613.2, RPS18, ENSG00000257062, ENSG00000216687, RANBP1, MOB2, HSD17B7, LINC01963, ENSG00000261333, SLC46A2, ZNF250, ACRBP, DERL2, SRA1, NUP205, CRYZL1, RNASE11, AC242426.2, SDHC, ZNF320, HTR3D, TSLIG1, ATP13A4, IMPDH2, PQBP1,
UBE2E3, ACOT1, STPG2-AS1, CNOT6, ENSG00000254984, ENTPD1-AS1, MTUS1, LINC00869, ITLN1, COQ4, DRC4, TRMT44, NTPCR, RPL17, PARD3B, NR2C2, IGSF11, HEATR1, KYAT3, AC013652.2, JCHAIN, ENSG00000276156, TSG101, RAP2C-AS1, ABCA8,
CPNE7, AC090505.2, GALK2, LINC02366, NTRK3, C6orf52, LOC101927434, PTK2, ENSG00000234782, RMND1, RN7SKP273, LOC102724877, C1orf141, AL442125.1, ANKRD42-DT, PIK3CA-DT, AC107398.2, ENSG00000242759, MATCAP2, AC084782.1, ENSG00000133961, LMO4, MTND4P15, AC100778.3, GUSBP1,
RN7SL63P, VIRMA, SH3BP2, MPND, CDC42SE2, ENSG00000274500, MINCR, LOC124903770, RN7SKP232, ZNF286A, RNU6-934P, USP9X, SYNGAP1, ENSG00000249486, MB21D2, CHEK2, GPATCH4, DLD, ZNF19, PTGES3L, ENSG00000222386, NKX3-2, ZBTB10, FOXRED1, ENSG00000230097,
NDUFV2, AC017071.1, EFHC1, EZHIP, ENSG00000272921, AL136099.1, TM6SF2, HIPK3, SEH1L, ENSG00000265342, OSGIN2, SMPD4, ZNF283, RPL7AP39, TUBB8, AC022558.3, DPPA3P6, RNU6-1136P, RPN1, PEG10, EP400P1, LOC100287856, RBM26-AS1, ENSG00000228044, SPTLC2,
NOAZFP, ETV3, ANXA7, ZFYVE19, PARP1P1, STX16-NPEPL1, PDC-AS1, ATP6V0E2-AS1, ENSG00000233170, AC113347.4, LINC02275, PHF10, RPS6KA4, CCL20, LIMS2, CES5A, HAT1, ABCA13, NAGPA-AS1, PRKCE, CCPG1, ACIN1, AF127936.1, CDKN2B, FARSA,
KCTD16, KY, FLJ46284, SBDS, SUPT16H, ASB13, CAP1, ING2, ENSG00000262920, AP005482.2, PCNX4-DT, DDHD1, ZNF75A, ENSG00000269961, MTO1, MUC20, LINC01278, EZH2, SF3B2, HSD17B6, RN7SKP258, STARD3NL, AL133255.1, TASOR2, LINC00619,
RUSC1-AS1, TRAF6, NEURL4, BAZ1A, ENSG00000270929, PRDM8-AS1, SLC9A7, WASF1, ENSG00000235036, DPY19L2, ENSG00000175170, SSU72-AS1, SLC22A5, ENSG00000282864, NCAPD2, ZNF792, SVBP, GS1-204I12.4, AC135507.1, HSF1, LOC100287014, WDR83OS, AL353732.1, AL356859.1, DDX19A-DT,
STAT6, NAP1L4, SRSF4, PPP2R5C, LZTR1, MCCC1, ACP3, ATAD3A, UBR5, NEURL1-AS1, NFKBIA, PHIP, SEC31B, AC021180.1, TERF2, POLQ, EXOG, DOCK7, SELENOF, MAST2, TTLL5, MPHOSPH8, LINC02210, EXOC1, LOC101927513,
RN7SL303P, PRMT9, HMG20A, ENSG00000225914, FBF1, TRIM35, UTP18, KIAA1586, TOPBP1, ERBB2, RAB10, YARS1, ZNF213-AS1, AC010980.1, MRPS30, ENSG00000265008, GNAI3, FANCA, TAB3, FGL1, P3H2, PCDHGB6, BMPR1B, AP001437.1, CR2,
UBE2V2, TIMM50, SEC31A, OTUD1, MED19, LNP1, RNF133, ENSG00000263682, TMEM161B, TAF6, RLIG1, RPS20P33, ATG16L1, ABI3BP, CA10, GMEB2, ENSG00000227398, TMC1, HERC4, AP001476.1, Y_RNA, YBX1P7, METAP1D, ENSG00000236969, TAPT1,
DONSON, RN7SL756P, AC022395.1, ENSG00000258680, RPL5P4, LIG4, YY1, ZFR, ACP6, PITX1-AS1, VAV2, NFATC1, LYPLA2, ENSG00000176857, WARS2, STX6, RNU6-1056P, TMBIM6, CYFIP1, ENSG00000234460, MPPE1, RNA5SP160, ENSG00000278020, PER1, CPA3,
ENSG00000282682, TDRKH, AC074327.1, ENSG00000205955, SERPINB7, PARP15, EPHA4, RMDN1, MYPOP, CRIP3, ENSG00000255439, XAF1, MOB4, TTBK2, PPP6R1, ST7-AS2, LINS1, NSMCE2, CAND2, SPATA16, ENSG00000245526, ENSG00000225681, ENSG00000277444, DIS3L, RNU6-1327P,
MRPS35, EVL, ENSG00000256209, PRKACA, GYG2, AC092966.1, LINC01743, ENPEP, AC026523.1, OSCP1, AC064871.2, LRP4-AS1, AL360182.2, ENSG00000213383, TRAPPC8, ABCC5-AS1, SPHK2, ENSG00000265179, HEXA, AL731533.1, COPS5, LOC101927692, HCP5, PLA2G4C, DPM3,
ACTL6A, ZFP91, DNAJC19P4, ADAMTS3, LINC02408, PTHLH, ENSG00000273269, ATP6V0A4, RPA1, ENSG00000256100, FRYL, ENSG00000255073, AC069213.1, MIR4500HG, ARFRP1, MIR887, RN7SL183P, CCDC15, GIMAP8, AC009988.1, DPH5-DT, CPLX1, BBOX1-AS1, CNR1, LRP1B,
CAV2, AC137579.2, WWC1, SLC38A5, CWF19L2, COX16P1, SURF2, TIMELESS, TMEM14B-DT, ENSG00000224093, SYTL3, THAP6, RPS2, AC009154.2, SYNRG, MIR3142HG, FANCI, GALNT1, ART4, NUCKS1, ENSG00000258500, PCGF5, TFB2M, ENSG00000225770, NDUFS6,
PES1P2, PYCR3, CDH6, NINL, NAV2, ANKRD36, LRP6, TMEM69, HDGF, ZNF480, ZMYM4-AS1, LOC124901355, LINC01718, PIEZO2, NOA1, EML1, RN7SKP26, ZBED5-AS1, CHCHD7, NDRG4, RPL35AP17, GGCT, MYL12A, PLD3, ENSG00000259630,
ESR1, AL442067.1, LOC100507384, ITGB5, LINC03009, TYW3, BDNF, SDHAF1, ENSG00000235555, SLC30A5, MAPK10, NBPF11, FSIP1, IRAG1-AS1, RAB11B-AS1, FAM81A, NUTM2A-AS1, CYP1B1, TMEM161B-DT, AC087477.5, ENSG00000258538, ANO3, ARHGAP6, IGF2BP3, ENSG00000258677,
TMEM127, RAB5B, AL591721.1, FOS, IAH1, ENSG00000240063, ZMAT5, HSDL2, ENSG00000272162, MIR340, CRAMP1, SPG11, CDC26, ENSG00000225727, LIN54, CEP350, AC091271.1, AL355073.1, RNY4P37, RSRC2, LRRC27, TBC1D23, NDUFA10, FAM181B, LPXN,
ZNF8-ERVK3-1, AC125494.1, BCCIP, PLCD3, RNF43, TMEM201, AL358790.1, ENSG00000272269, H2AC9P, BRWD3, CAND1, RPL8, USP7, UBAC2, TOMM7, AC068112.1, CTSS, ENSG00000004866, MYO15A, ZNF529-AS1, ENSG00000255104, NELFA, RN7SL181P, RNU6-273P, GCDH,
AC104461.1, RPH3AL, CDYL, DHRS4-AS1, USF3, CDV3, MSH3, LOC105374328, ENSG00000236005, ASAP1, LRP2, RPL7AP67, TRGJP, IL6ST, ENSG00000226658, TEX12, ENSG00000204110, ARHGEF10L, LINC01250, RORA-AS1, GPHRA, DPP4, WIPI2, SPART, ENSG00000223688,
PHC3, LINC01291, SCGN, MZT2A, MSX2, BEND3, RNU6-1029P, AC006974.2, LINC01164, ITCH, RPL37A-DT, ACVR1, TRAJ42, LACTB, QPCT, POLR1E, LINC01198, BCAP29, LOC105374910, RCAN1, JARID2, ENSG00000255318, ENSG00000258352, TMLHE, IL12RB2,
ST6GALNAC1, ABI2, CFAP100, GLA, BEND5, LRRFIP1, PURPL, AC018926.2, FBXW5, WDR25, TMEM232, COG2, AL022724.2, BCAT1, STRBP, RPE, YBX3, PFN1, ENSG00000279865, LSG1, MRPL49, PCDHGA12, RNU1-5P, LPP, INO80C,
GSK3B-DT, SKI, PECR, GLUD1, ENSG00000275054, LINC01091, CSPG5, ENSG00000265233, RPL27, TEX53, GGT7, LOC124900516, ENSG00000259424, SKP1, AC113192.1, DYNLT2B, KLK10, ENSG00000267125, GON4L, FGD4, RN7SL393P, ENSG00000245552, MAPKAPK5, TNFAIP3, RNA5SP368,
TMEM126A, TMEM181, VCL, ENSG00000229112, ENSG00000259498, TMEM8B, WWP1-AS1, ZNF609, MRPL37, TEKT3, LINC03013, DOP1B, C1GALT1C1L, KCNJ13, RGS10, SHROOM3, COX6A1, CSNK1D, ATF6-DT, ATP6V0E2, CDKN2C, DMBT1L1, CSTF3, ZNF365, CLEC16A,
LOC100131939, DCLK1, CNIH3-AS2, ENSG00000227713, RAE1, ENSG00000272827, TENM4, SDAD1P3, ENSG00000264488, RAPGEF4, DIP2C-AS1, NCOA2, ENSG00000230564, HOXD11, AP001269.4, TATDN2, ALG1, ENSG00000229672, PTTG1, TMEM168, SLU7, IDH3G, MTREX, SRPK2, ENSG00000251373,
ENSG00000227175, ENSG00000238045, ACOT9, LINC-PINT, RUNDC3B, PPIH, MYH9, PIERCE2, LOC124900524, TTC29, CCL11, TADA1, HINT2, UBE4A, RPSAP31, RIC1, CGGBP1, SPSB4, BMX, SPC25, ENSG00000233915, SMYD3, ENSG00000273129, NPEPPS, ANKRD36C,
ENSG00000280367, THAP5, TMEM223, ATOSA, AC003988.1, FAM20C, TTC27, ENSG00000237897, ENSG00000249031, FBXW2, OR7E46P, PURA, AC016027.1, AC008705.2, ENSG00000259621, DDX53, ADAMTS1, ENSG00000242097, PHB1, COTL1, ENSG00000280303, SNORD84, ENSG00000235339, DUX4L17, CCT7,
EFHD1, LOC124903629, PDE4A, MEIS1, RBBP9, BCDIN3D-AS1, CISH, GNB1L, ENSG00000237053, SLC22A23, TRAM1L1, STIMATE, DSCR9, DDX25, PPP3R1, CCDC12, ENSG00000248571, PHLDA1-AS1, HEBP2P1, CIZ1, ENSG00000233243, RN7SL135P, AC093503.1, PGAP4, ENSG00000238042,
ZNF460-AS1, RNU6-475P, OBI1-AS1, FAM117B, UBE2L3, TSC22D3, EIF4B, CCDC13, RNU6-1085P, BTG1, LYZL6, POMP, AIMP1, PFN4, ELP3, TSLIG3C, GOLGA2, FOXP4-AS1, LCMT1, FBXO15, FAM217A, ENSG00000277327, RFKP6, AC027449.1, SALL4P5,
UBE4B, DOP1A, SERPINI2, HRH1, HNRNPUL2-BSCL2, ENSG00000226825, RPS29P10, LOC285638, WDR73, ABR, AC026471.4, CACNA2D4, FGFR2, SKA2, PPIAP64, PITRM1, SLC35B4, ITGB1-DT, WDR83, ST3GAL3, ENSG00000260836, TIAM2, ANP32E, COX8A, RPL11,
PBLD, AC023509.3, TCTA, PSCA, PPP4R3C, IPO5, METTL6, ENSG00000262691, ENSG00000273806, PLK1, ENSG00000202260, AGO3, TRAPPC6B, SLC9A6, ENSG00000242358, ENSG00000179997, ENSG00000237173, CACNG6, ENSG00000218198, CCDC61, LOC105374308, TMCC1, OR51J1, IQCK, POM121C,
TERF1, SCIN, ADAMTSL3, AKIP1, GTF2E2, RNA5SP324, MAP1LC3A, ENSG00000214881, HTT, AC106052.1, SRSF2, HINT3, RCHY1, KIRREL3, PPP4R1, CCT6B, FAM174A, CEBPZ, GCC2, ENSG00000257411, SLC9A1, ENSG00000258325, PLEC, PHKA2, SATB1,
EIF2B5, AC022367.1, COL8A1, TMA7, SNORD58B, ENSG00000271333, ENSG00000139323, NEXN, NXT2, E2F5, VAMP1, SHOC2, NTRK2, NSMAF, M6PR, ANKUB1, ENSG00000262248, TRBV23OR9-2, DPY19L2P4, TES, ZBTB38, AHSA2P, BEND7, KIF18A, NDUFS7,
RGL1, AC073429.2, KRT18P58, ENSG00000272662, SLC30A6-DT, CD81, COL28A1, FGF13-AS1, NDUFAF8, DNAJB9, RRP7BP, HPSE, URAD, ENSG00000234838, ENSG00000250684, ENSG00000279009, CLDN16, ENSG00000231409, REPS2, ENSG00000233549, LOC124904362, LINC00641, TRUB2, AC108097.1, SUV39H1,
JMJD4, ENSG00000249312, MDFIC2, LINC02160, MUC13, MLLT3, DLST, TTLL7, NEDD8, SHLD2, ENSG00000228181, RPL27P12, MECP2, ENSG00000244301, AL035420.2, GK2, AC118553.1, RSU1, CCDC86P2, ENSG00000245958, ZNF668, ADAM10, ZNF41, LOC105375826, NSUN7,
TMEM62, RPL36A, AC020765.2, ATP6V1G2, ADAM19, CPM, NFIB, AP005205.1, AOX2P, SH3BGR, ARMC1, NTNG1, RPL7AP82, RPS27P5, ENSG00000244265, NBPF25P, IFNWP9, AUP1, RBM5, PPIAP20, DPH2, EIF2B3, BTD, SKAP1, AC091027.2,
TSC22D2, ALKBH3, ENSG00000237004, DES, MAP2K1, TVP23C-CDRT4, ENSG00000279637, PELI2, PDIA4, NCBP3, DNMT1, CSGALNACT1, FBXL20, PTGR2, AL161896.1, SUPT6H, ENSG00000198738, NAA50, ENSG00000281311, AL049836.2, MSR1, WBP4, B3GALNT2, ENSG00000244513, STK11,
GIMAP6, TLN2, CLTC, NFXL1, NGDN, MIR3188, ENSG00000277427, SLAIN1, ENSG00000187695, DLEU2, FNDC3A, KMT5A, EMC4, ENSG00000280560, ETNK2, SLC1A6, CTDNEP1, RASSF3-AS1, CSPP1, SLC71A2, DAO, AC106874.1, RN7SL216P, OSER1, INTS6-AS1,
FHL2, ARMC10, TVP23B, AC010273.3, GNB2, CENPQ, NAV2-AS3, COL1A1, ENSG00000197099, ENSG00000226445, SYNE1, MIR6894, LINC01551, ZFX, AC136475.4, PCDHGB5, AL133304.2, PRKN, ZNF711, TP53I11, ANO7, ENSG00000225839, ZNF540, LARP4B, UFD1,
SYNGR4, ENSG00000276087, CNOT6L, EIF5, HIF3A, SPATS2, IAPP, ITFG2, CCDC142, CXorf58, RAB33A, ENSG00000256377, AC096734.1, COL9A1, ARRDC3, FBXW4, TTC9C, PCDHGB4, LOC107986453, AC136628.4, ENSG00000278072, SOCS3, ENSG00000261029, IRGM, UBR7,
LOC105371083, TMEM214, ENSG00000256589, HOXA9, NSRP1, AKAP13, ENSG00000217801, PGBD3P1, HMGCS2, DIS3L-AS1, AC008659.1, PPP1R2, USP31, TRMT2A, ENSG00000234784, FSCN3, NAPSA, AC004908.2, COL6A5, ENSG00000225387, ENSG00000230682, RDX, TMSB15B, RNU6-198P, ARGLU1,
AL355297.3, LINC02219, ENSG00000279774, TTK, HECW1, SLC60A2, AMD1, THBS3-AS1, ADORA3, NAPA, USP2, ENSG00000272741, RIN3, EEA1, NOX5, HOMER2, ENSG00000259372, LOC101927657, SURF6, SAMD4B, AL121901.1, ZFP37, KANSL3, ENSG00000230993, ENSG00000272346,
ACP2, PTMS, PTENP1-AS, KCNJ2-AS1, IFNA14, DCLRE1C, ORC3, TSN, RPL7P29, CLCC1, GMPPA, INTS1, ANKS1B, ENSG00000240704, RPS17, PRIM1, VAPA, RNPEPL1, TCEANC, MRPL48, TINF2, MRPL3, PITX1, SYTL5, KANK1,
CEP192, RNU2-2, TRIM37, HECA, ENSG00000235579, FIP1L1, PCDHAC2, AC008572.1, HP, SVIP, ENSG00000224680, SLC1A4, DUS3L, KDM7A, MIR5698, USP3, BIRC3, MOSMO, ENSG00000257991, KAT8, AASDH, TAF11, OLMALINC, CARS2, FAM86C1P,
TRPV3, AC021755.3, IGSF10, PRKRIP1, ENSG00000218748, ENSG00000283155, ZNF608, PPP1CC, NDUFAF1, CWC27, GTPBP6, SF3B1, ENSG00000258925, RIMOC1, RNU6-728P, MTHFR, RN7SL308P, AL365361.1, BTK, OPA1, LAIR1, ERMP1, ENSG00000238251, ENSG00000271888, ENSG00000223479,
LOC105373100, CADM1, ENSG00000276140, ENSG00000263293, BX119904.2, METTL18, AL139384.2, ATF7, LINC02958, TUNAR, LIPC, ENSG00000228685, TMED4, FAM204A, LYRM9, GOLIM4, AC131212.1, DCAF17, RUFY2, MIR4715, ADAMTS7P4, TCTN3, MBD2, STK38L, RNU1-14P,
SLC6A20, ENSG00000200895, SPECC1L, INKA2, THUMPD3-AS1, ENSG00000263627, ENSG00000272815, HECTD1, RNVU1-21, ACTR1B, KIF1B, SPAAR, FNDC7, ENSG00000261348, C12orf43, TOMM22, ANKFY1, ANKRD13C, TAF10, TBC1D1, ZNF226, NTF4, URGCP, SDE2, MATR3,
HID1-AS1, SERPINE2, AC112721.2, ZMYM4, ENSG00000270713, ENSG00000239602, PRKCZ, AC007342.5, KIF20B, SYNPO2, CLCN6, CD164, CAPRIN2, EYA1, HERPUD1, MRPL42, CCNYL1, DDC, RNU6-1232P, GRK4, CIAO1, INPP5B, ENSG00000272888, LOC339966, CNRIP1,
C11orf21, ENSG00000277916, RNU4-40P, ENSG00000258743, LOC101929488, TTC39A-AS1, DTX4, SMG7, ANAPC1, PGAM5, RFC5, CCL3-AS1, ENSG00000226803, CEP250, RPS15, WWTR1-AS1, ENSG00000272442, LRRTM3, SMUG1, MIR320B1, GLMN, ENSG00000237329, ENSG00000233108, ZNF410, CCDC92B,
CRIM1, AC104187.1, GRK7, PRKAA2, MYADML2, KHDRBS1, NUF2, SIDT1, ENSG00000237499, INSYN2A, CAAP1, RPS15P5, RPRM, MAT2B, ZFP1, ING4, ZNF267, CBX5, ENSG00000255377, NUDCD2, SLC2A4RG, NMB, PTGES3L-AARSD1, MED9, CFAP77,
SLC39A12-AS1, CBLIF, EFCAB13, ENSG00000251301, PRR35, RNF20, ITGAX, FGF9, NDUFS4, RAB44, C11orf40, ODAD2, UPK3A, RANBP2, KAT7, MIR3130-2, PPP6R2, ZNF335, ENSG00000236596, ENSG00000274322, SF3A3, FRAS1, SETDB1, SH3RF1, ENSG00000229582,
ANAPC2, ENSG00000241493, SLC60A2P1, ENSG00000224727, ARHGAP21, ENSG00000273654, SLCO1C1, CDK2, ENSG00000259239, LBR, LINC01962, ERP44, TCL1A, ATRX, CEBPA, ENSG00000225905, FHL3, AC145285.6, ZFAT, DPP8, SUB1, SNORA63, TMEM41A, STC1, KRT86,
ABL1, TAF7L, SLC44A1, NCALD, ENSG00000150526, PARGP1, AL133342.1, MBOAT2, LINC00689, ENSG00000224129, FMNL1, ZNF732, ENSG00000258476, AC068831.6, MYCBP2, UBAP2, SNORD45B, SNORD104, SIL1, SNORA64, GATA4, RGCC, MTHFD1, DBNL, NAIF1,
ZHX3, ENSG00000213786, CCDC170, ZSCAN29, BPGM, SDF4, MED1, CNDP2, DBF4P3, ENSG00000248696, MIR6090, AC018648.1, CLDN20, ENSG00000265125, ANO4, ENSG00000254496, NMT2, ENSG00000255517, ENSG00000224452, TLE3, CAMSAP3, MIR483, LOC124904522, METTL21EP, EIF3EP1,
POLR3C, NYNRIN, GABRA6, INTS10, AQR, SECISBP2L, C1D, SPIDR, DYRK4, MYO18A, MTF2, RPE65, RNA5SP404, VCPIP1, HADHA, CRYM, SPEF2, H3P36, ENSG00000249212, EEF1E1, IGF2BP2-AS1, FANCM, ENSG00000226028, ENSG00000236015, ZNF431,
AC008781.3, ZC4H2, NME5, SCP2, TOR1AIP1, EEPD1, TDRD12, CT75, CPEB4, INHBA-AS1, OSR2, ZNF525, ALDH9A1, ARMH4, ENSG00000224067, EPM2A, RAB28, STXBP5L, AL365181.1, RBL1, ARL4A, SLC43A1, ENSG00000213655, RNU6-401P, ENSG00000272057,
SPPL2A, ENSG00000249006, RUBCNL, RNU6-169P, ENSG00000250362, SREBF2, PRPF39, ANG, CLP1, C8orf44, RAD51D, AL391834.1, ZNF627, CCNG2, ENSG00000250667, NRSN1, MTND4LP26, FBXL4, FUT8, MIR550B1, ENSG00000223993, DAPK1, ENSG00000257666, RNU6-951P, TM9SF1
